# DNA damage response, signal transduction by p53 class mediator

Organism: Mus musculus
Source: Gene Ontology annotations
Aspect: biological process
Evidence codes: IBA biological aspect of ancestor; IDA direct assay; IEA electronic annotation; IGI genetic interaction; IMP mutant phenotype; ISO sequence orthology; ISS sequence or structural similarity

A cascade of processes induced by the cell cycle regulator phosphoprotein p53, or an equivalent protein, in response to the detection of DNA damage.

Genes annotated directly (24):
- Mdm2 (MDM2 proto-oncogene): acts upstream of or within, ISO | involved in, IEA; ISO
- Slc39a13 (solute carrier family 39 (metal ion transporter), member 13): acts upstream of or within, IMP PMID:39765234
- Foxm1 (forkhead box M1): involved in, IMP PMID:17101782; IBA; ISO
- Mdm4 (MDM4 regulator of p53): involved in, ISS; IEA
- Rps6ka6 (ribosomal protein S6 kinase A6): involved in, ISS; IBA; ISO
- Chek2 (checkpoint kinase 2): acts upstream of or within, IMP PMID:10710310 | involved in, IEA
- Sesn2 (sestrin 2): involved in, IMP PMID:18692468; IEA; ISO
- Cables2 (CDK5 and Abl enzyme substrate 2): acts upstream of or within, IMP PMID:33949947
- Rpl26 (ribosomal protein L26): involved in, IDA PMID:16213212
- Brca2 (breast cancer 2, early onset): acts upstream of or within, IMP PMID:8738145
- Atrx (ATRX, chromatin remodeler): involved in, IMP PMID:24651726
- Usp10 (ubiquitin specific peptidase 10): involved in, ISS; IBA; IEA; ISO
- Pml (promyelocytic leukemia): involved in, IMP PMID:15626733
- Trp53 (transformation related protein 53): acts upstream of or within, IDA PMID:10710310; IDA PMID:11790307; IDA PMID:11884608; IGI with Ptprv (occurs in fibroblast) PMID:16107883; 2 more | involved in, IEA; ISO
- Ndrg1 (N-myc downstream regulated gene 1): involved in, IEA
- Foxo3 (forkhead box O3): acts upstream of or within, IDA PMID:15383658
- Ndufs6 (NADH:ubiquinone oxidoreductase core subunit S6): acts upstream of or within, IMP (occurs in mesenchymal stem cell) PMID:33323934
- Prap1 (proline-rich acidic protein 1): involved in, ISS; ISO
- Ppm1d (protein phosphatase 1D magnesium-dependent, delta isoform): acts upstream of or within, IDA PMID:21522133
- Cdkn1a (cyclin dependent kinase inhibitor 1A): acts upstream of or within, IDA PMID:10710310 | involved in, IEA
- Mif (macrophage migration inhibitory factor (glycosylation-inhibiting factor)): acts upstream of or within, IMP PMID:12878730
- Batf (basic leucine zipper transcription factor, ATF-like): involved in, IMP PMID:22385964
- Slc39a7 (solute carrier family 39 (zinc transporter), member 7): acts upstream of or within, IMP PMID:39765234
- Cradd (CASP2 and RIPK1 domain containing adaptor with death domain): involved in, IBA; IEA; ISO

Genes annotated directly: involved in, ISO (6):
Csprs Muc1 Ppp2r5c Rbm38 Sp100 Tfap4

Genes annotated directly: involved in, IEA; ISO (7):
Pidd1, Rps27l, Paxip1, Myo6, Bcl3, Casp2, Hipk2

Genes annotated directly: acts upstream of or within, ISO (5):
- Aars1 (alanyl-tRNA synthetase 1)
- Atm (ataxia telangiectasia mutated)
- Fbxo31 (F-box protein 31)
- Rbx1 (ring-box 1)
- Ufl1 (UFM1 specific ligase 1)

Genes annotated directly: involved in, ISS; IEA; ISO (4):
Acer2, E2f7, Kat5, Triap1

Identifier: GO:0030330
Parent terms: is a signal transduction in response to DNA damage; is a signal transduction by p53 class mediator
